Organism: Rattus norvegicus
Source: Alliance of Genome Resources disease annotations
Evidence codes: IAGP association of genotype and phenotype; IEA electronic annotation

Associated genes (5):
- Edar (ectodysplasin-A receptor): implicated via orthology, IEA based on Edar (Mmu)
- Lef1 (lymphoid enhancer binding factor 1): implicated via orthology, IEA based on LEF1 (Hsa)
- Eda (ectodysplasin-A): implicated via orthology, IEA based on Eda (Mmu)
- Edaradd (EDAR associated via death domain): implicated, IAGP (Edaradd<swhKyo>) PMID:22013926; IAGP PMID:22013926
- Traf6 (TNF receptor associated factor 6): implicated via orthology, IEA based on Traf6 (Mmu)

Further genes annotated to more specific terms (4):
Cst6, Ikbkg, Kdf1, Nfkbia

Disease: hypohidrotic ectodermal dysplasia
An ectodermal dysplasia that is characterized by malformation of ectodermal (skin, hair, teeth and sweat glands) structures including hypotrichosis (sparseness of scalp and body hair), hypohidrosis (reduced ability to sweat), and hypodontia (congenital absence of teeth).
Identifier: DOID:14793
Parent terms: is a hypohidrosis; is a anodontia; is a ectodermal dysplasia; is a hypotrichosis
Child terms with annotated genes: ectodermal dysplasia and immune deficiency (2); ectodermal dysplasia 15 (1); ectodermal dysplasia 12 (1); ectodermal dysplasia 11A (1); ectodermal dysplasia 11B (1); ectodermal dysplasia 10A (1); ectodermal dysplasia 1 (1); ectodermal dysplasia 10B (1)
